Disease: Charcot-Marie-Tooth disease type 4F
Species: Rattus norvegicus
Database: Alliance of Genome Resources disease annotations
Description: A Charcot-Marie-Tooth disease type 4 that has material basis in homozygous or compound heterozygous mutation in the periaxin gene (PRX) on chromosome 19q13.
Identifier: DOID:0110193
Synonyms: Charcot-Marie-Tooth disease, demyelinating, type 4F; CMT4F
Parent terms: is a Charcot-Marie-Tooth disease type 4; is a autosomal recessive disease
Evidence codes: IEA electronic annotation

Associated genes (1):
- Prx (periaxin): implicated via orthology, IEA based on PRX (Hsa)
